Relations of Homo sapiens SCML1 in curated interaction databases, through Pathway Commons

SCML1 interacts with AMOTL1 (IntAct/BioGRID) [PMID 27173435]; ARVCF (BioGRID) [PMID 33961781]; AURKB (IntAct/BioGRID) [PMID 32707033]; BLTP3B (IntAct/BioGRID) [PMID 27173435]; BMI1 (IntAct/BioGRID) [PMID 27705803]; BRD1 (BioGRID) [PMID 31753913]; BRD3 (BioGRID) [PMID 31753913]; BRD4 (BioGRID) [PMID 30554943]; CBX2 (BioGRID) [PMID 22325352, 24981860]; CBX4 (IntAct/BioGRID) [PMID 27705803]; CBX6 (IntAct/BioGRID) [PMID 24981860, 27705803]; CBX8 (IntAct/BioGRID) [PMID 27705803]; CCDC43 (IntAct/BioGRID) [PMID 26186194, 28514442, 33961781]; CDADC1 (IntAct/BioGRID) [PMID 27173435]; CDH5 (IntAct/BioGRID) [PMID 28514442, 33961781]; COBLL1 (IntAct/BioGRID) [PMID 27173435]; CUL3 (BioGRID) [PMID 35563538]; DDHD1 (IntAct/BioGRID) [PMID 27173435]; DYNLL2 (BioGRID) [PMID 33961781]; ELAVL1 (BioGRID) [PMID 19322201]; EPB41L1 (BioGRID) [PMID 33961781]; EPB41L3 (IntAct/BioGRID) [PMID 24366813, 33961781]; GPR156 (IntAct/BioGRID) [PMID 28514442]; GSK3A (BioGRID) [PMID 36779422]; GSK3B (BioGRID) [PMID 36779422].
SCML1 interacts with HNF4A (BIND) [PMID 14988562]; HRAS (BioGRID) [PMID 33961781]; IFFO1 (IntAct/BioGRID) [PMID 27173435]; ITGB2 (IntAct/BioGRID) [PMID 32296183]; JPH4 (IntAct/BioGRID) [PMID 28514442]; LNX1 (IntAct/BioGRID) [PMID 32296183]; MRFAP1L1 (BioGRID) [PMID 33961781]; NEPRO (BioGRID) [PMID 24981860]; NEURL4 (IntAct) [PMID 29426014]; NOL7 (BioGRID) [PMID 24981860]; NPM1 (BioGRID) [PMID 35271311]; NPM3 (IntAct/BioGRID) [PMID 24981860]; PCGF1 (IntAct/BioGRID) [PMID 27705803]; PCGF2 (IntAct/BioGRID) [PMID 22325352, 28514442]; PHC1 (IntAct/BioGRID) [PMID 22325352, 27705803, 28514442, 33961781]; PHC2 (IntAct/BioGRID) [PMID 22325352, 27705803]; PHC3 (IntAct/BioGRID) [PMID 22325352, 27705803]; PLEKHA4 (BioGRID) [PMID 31091453]; PLK1 (IntAct/BioGRID) [PMID 25659891, 32707033]; POTEKP (BioGRID) [PMID 33961781]; PRKAR2B (BioGRID) [PMID 33961781]; PSKH1 (IntAct/BioGRID) [PMID 32707033]; PSMC3 (IntAct/BioGRID) [PMID 28514442]; PTPN3 (IntAct/BioGRID) [PMID 28330616]; PTPN4 (IntAct/BioGRID) [PMID 28330616].
SCML1 interacts with RARA (BioGRID) [PMID 35271311]; RENBP (IntAct/BioGRID) [PMID 32296183]; RNF2 (BioGRID) [PMID 22325352]; RNPS1 (BioGRID) [PMID 33961781]; SDCBP (IntAct/BioGRID) [PMID 32296183]; SFMBT2 (IntAct/BioGRID) [PMID 32296183]; SRC (BioGRID) [PMID 33961781]; TLK2 (IntAct/BioGRID) [PMID 27173435]; WDR55 (BioGRID) [PMID 24981860]; ZC3H18 (BioGRID) [PMID 29298432]; ZCCHC10 (BioGRID) [PMID 33961781].